Organism: Rattus norvegicus
Source: Rat Genome Database Pathway Ontology annotations
Evidence codes: ISO sequence orthology

Genes annotated directly: ISO from SMPDB (11):
Akr1c1, Akr1d1, Cyp11a1, Cyp11b2, Cyp11b3, Cyp17a1, Cyp21a1, Hsd11b1, Hsd11b2, Hsd3b1, Hsd3b2

Pathway: 21-alpha-hydroxylase deficiency pathway
A form of congenital hyperplasia resulting from defects in the CYP21A2 gene.
Identifier: PW:0002167
Parent terms: is a congenital adrenal hyperplasia pathway
